Organism: Homo sapiens
Source: Harmonizome dataset HMDB Metabolites of Enzymes
Set type: metabolite
Association: protein-metabolite associations by manual literature curation
Measurement: association by literature curation

Genes (34):
APOA1 APOA4 APOA5 APOB APOC3 APOE CD36 CEL CES1 CETP CPT1A CPT1B CPT2 DGAT1 DGAT2 LIPA LIPC LIPE LIPF LIPG LPL MGLL MOGAT1 MOGAT2 MOGAT3
MTTP P4HB PLB1 PNLIP PNLIPRP1 PNLIPRP2 PNPLA3 PNPLA4 SLC27A1

Gene list: TG(24:1(15Z)/22:5(7Z,10Z,13Z,16Z,19Z)/20:4(8Z,11Z,14Z,17Z))
Link: http://www.hmdb.ca/metabolites/HMDB52360
